Organism: Homo sapiens
Source: miEAA, miRPathDB Reactome mature

microRNAs (8):
- hsa-miR-363-5p
- hsa-miR-488-3p
- hsa-miR-6745
- hsa-miR-6748-5p
- hsa-miR-6756-5p
- hsa-miR-6766-5p
- hsa-miR-6826-5p
- hsa-miR-7160-3p

microRNA set: Cytochrome P450 - arranged by substrate type
